Organism: Rattus norvegicus
Source: Alliance of Genome Resources disease annotations
Evidence codes: IEA electronic annotation

Associated genes (1):
- Sptb (spectrin, beta, erythrocytic): implicated via orthology, IEA based on SPTB (Hsa)

Disease: hereditary spherocytosis type 2
A hereditary spherocytosis that has material basis in an autosomal dominant mutation of the SPTB gene on chromosome 14q23.3.
Identifier: DOID:0110917
Synonyms: HS2; SPH2; Spherocytosis, Type 2
Parent terms: is a autosomal dominant disease; is a hereditary spherocytosis
